Organism: Mus musculus
Source: Gene Ontology annotations
Aspect: biological process
Evidence codes: IDA direct assay; IEA electronic annotation; IMP mutant phenotype; ISO sequence orthology; ISS sequence or structural similarity

Genes annotated directly (8):
- Ddx3x (DEAD box helicase 3, X-linked): involved in, ISS; ISO
- Gsto1 (glutathione S-transferase omega 1): involved in, ISS; IEA; ISO
- Gsto2 (glutathione S-transferase omega 2): involved in, ISS; IEA; ISO
- Hmox1 (heme oxygenase 1): acts upstream of or within, IDA PMID:12220541
- Mknk2 (MAP kinase-interacting serine/threonine kinase 2): involved in, IEA; ISO
- Ppif (peptidylprolyl isomerase F (cyclophilin F)): involved in, IMP PMID:21281446
- Uros (uroporphyrinogen III synthase): involved in, IEA
- Zfand2a (zinc finger, AN1-type domain 2A): acts upstream of or within, IMP PMID:16973439

Further genes annotated to more specific terms (11):
Atg7, Daxx, Dhx36, Hnrnpa1, Hsf1, Mapk13, Slc38a2, Ube2d2b, Vcp, Zc3h12a, Zfand1

GO term: cellular response to arsenic-containing substance
Any process that results in a change in state or activity of a cell (in terms of movement, secretion, enzyme production, gene expression, etc.) as a result of an arsenic stimulus from compounds containing arsenic, including arsenates, arsenites, and arsenides.
Identifier: GO:0071243
Synonyms: cellular response to arsenic
Parent terms: is a response to arsenic-containing substance; is a cellular response to chemical stimulus
Child terms with annotated genes: cellular response to arsenite(3-) (2); cellular response to arsenite ion (3); cellular response to sodium arsenite (6)
